Transcription factor: ZNF580 (zinc finger protein 580)
Species: Homo sapiens
Database: ChEA3 tissue library, retina
Content: genes co-expressed with the factor in samples of this tissue

Co-expressed genes (300):
TRAPPC1, FBRS, NAT14, ZBTB45, ETV2, ZNF444, ATN1, PACS1, RABAC1, ZNF575, MED15, PRAF2, ZNF865, CHERP, PRR12, PPDPF, LDOC1, RTL8C, ATP5F1D, ZNF579, MLLT1, RTL8A, PMM1, RAB11B, MIEN1,
ZNF358, RAB1B, SLC35A4, MGRN1, CCDC124, CTDNEP1, MRTFA, RARA, CARD19, UBALD1, TADA3, MYPOP, VPS25, ZNF524, RNF26, TFPT, PCDHGC3, RPL28, MANBAL, ATP6V0C, CTD-2021A8.3, SELENOO, TGFBR3L, R3HDM4, MRPL43,
HCFC1R1, LAMTOR1, TIMM13, DDA1, BCKDK, ZNF628, PCGF2, CAPNS1, HSPBP1, TBC1D17, UBE2L3, SHISA4, RIPOR1, RFX1, SH3GL1, BTBD2, SCAND1, GEMIN7, PSMC5, RNASEK, NDUFB10, HNRNPUL1, AP2A1, OCEL1, TMEM143,
TCTA, CASTOR1, COPS7A, GBF1, MAP7D1, AP2S1, SORBS3, GORASP2, RPS15, CREB3, NEDD8, LENG1, SNAPC2, LYPLA2, P2RX6, ARL2, CDPF1, PIAS3, MAP2K7, ESS2, RPS9, POLR2E, RAB5C, PLBD2, CCDC92,
GGN, UQCR11, CNP, CUEDC2, GAS2L1, SF3A2, CLTA, PRR14, DDT, ACOT2, PPARD, NICOL1, ZNF653, NDUFAF3, PRCC, TMUB2, G6PD, NPRL3, FIZ1, ABHD12, SAMD10, PCYT2, CBLN3, UBTD1, CAMTA2,
GSK3A, SOX12, AC145212.2, PORCN, ROMO1, UBE2M, LHPP, ZNF771, TBC1D22A, DYNLRB1, ANKRD54, SMPD1, ZNF414, VEGFB, SETD1A, RALY, TCEA2, COPS6, SCAMP4, EPS15L1, MED16, SNX17, LRFN3, C11orf68, JOSD2,
IDH3G, SOX15, TRIR, C19orf53, MAPK7, CTF1, F8A1, RAB11FIP3, BATF2, GCSHP3, TXN2, BEX3, ABC13-48559800H2.1, AC018755.16, CHMP2A, NRSN2, EMD, CA5BP1, CCDC85B, STUB1, NDUFA11, PTPN23, FLOT2, MLST8, FHIP2B,
MTX1LP, TRIM8, PRR13, ZNF574, ACTR1A, VPS9D1, EPHX1, UROS, SP2, SNX12, NANOS3, CCR10, SPHK2, MED25, CC2D1A, CD81, TMEM256-PLSCR3, MICOS13, RNF208, ATG9A, SLC10A3, TMEM86B, TRIOBP, CDK2AP2, MBOAT7,
IQSEC2, ARHGAP23, MYO18A, RFXANK, FURIN, SYVN1, BID, MXD4, PAF1, TMEM160, POLR2L, NR1H2, TMEM219, PNPLA2, NUDC, AURKAIP1, FAM89B, MIF, PML, JUND, RAB7A, ATP5PF, PLPPR2, LMF2, GPR137,
MARVELD1, INAFM1, TMEM171, SLC25A23, CHMP4B, AC112497.1, C1QTNF12, MNT, RBM42, GPS2, PTPA, SH3BGRL3, ETHE1, RPSAP70, AKT1S1, EPN1, POM121C, SPAG7, PDAP1, SCAF1, POM121, C1orf122, RP11-295K3.1, NDST2, CPTP,
BANF1, NPDC1, ORAI3, OTUB1, MEA1, DEXI, IKBKG, LSM10, POLD4, RP4-583P15.14, DESI1, PPP1R11, TMEM203, ATP6V1F, THY1, NUBP1, DYRK1B, TLE5, PCIF1, TMEM184B, SLC39A13, NAA80, NCOR2, SLC25A6, BCAP31,
LSM7, MRPL34, CDC37, NDUFS8, CSF1, AC145212.1, MRPL41, CUTA, MVB12A, BABAM2, NCSTN, ZNF319, B3GNT9, CDK5, EHD2, GET3, EVI5L, PRMT2IP, COPZ2, PRSS36, DCTN1, TCF25, SMIM29, TUBG1, MRPL28
